GO term: prostaglandin-I synthase activity
Species: Sus scrofa
Database: Gene Ontology annotations
Description: Catalysis of the reaction: prostaglandin H(2) = prostaglandin I(2).
Identifier: GO:0008116
Parent terms: is a intramolecular oxidoreductase activity
Aspect: molecular function
Evidence codes: IBA biological aspect of ancestor; IEA electronic annotation

Genes annotated directly (1):
- PTGIS (prostaglandin I2 synthase): enables, IEA; IBA
